SSRP1 (structure specific recognition protein 1)
Homo sapiens, RegNetwork

Targets (13):
CHD1, CHMP1B, CSNK2A1, DHX9, EXOSC10, MCM4, MYCBP, NEK9, RAN, ROBO2, SPI1, SREK1, SRF
